STIM2 (Homo sapiens): relations recorded in curated interaction databases

STIM2 interacts with ALK (IntAct/BioGRID) [PMID 35384245]; ATP2A1 (BioGRID) [PMID 34079125]; B3GAT1 (BioGRID) [PMID 34079125]; BAG5 (BioGRID) [PMID 32850835]; BCAP31 (BioGRID) [PMID 34079125]; BRINP3 (IntAct/BioGRID) [PMID 28514442, 33961781]; CA9 (BioGRID) [PMID 28692057]; CALM1 (IntAct/BioGRID) [PMID 15840729, 18484746]; CALM2 (IntAct/BioGRID) [PMID 15840729, 18484746]; CALM3 (IntAct/BioGRID) [PMID 15840729, 18484746]; CANX (IntAct/BioGRID) [PMID 29568061]; CCDC107 (BioGRID) [PMID 33961781]; CCDC6 (BioGRID) [PMID 35384245]; CD1A (BioGRID) [PMID 33961781]; CDC42 (BioGRID) [PMID 31871319]; CFTR (IntAct) [PMID 36012204]; CISD2 (IntAct/BioGRID) [PMID 28514442, 33961781]; CKAP4 (BioGRID) [PMID 34079125]; CRLF2 (BioGRID) [PMID 33961781]; CXADR (BioGRID) [PMID 34079125]; CYP2C9 (BioGRID) [PMID 34079125]; DDX39A (BioGRID) [PMID 32393512]; DERL1 (BioGRID) [PMID 34079125]; DNAJC1 (BioGRID) [PMID 33957083]; DNAJC16 (BioGRID) [PMID 33957083].
STIM2 interacts with DNAJC25 (BioGRID) [PMID 33957083]; DPH1 (BioGRID) [PMID 33961781]; DPH2 (BioGRID) [PMID 33961781]; DTX2 (BioGRID) [PMID 35198878]; ECEL1 (BioGRID) [PMID 33961781]; EGLN3 (BioGRID) [PMID 26972000]; ELOVL5 (BioGRID) [PMID 34079125]; EMD (BioGRID) [PMID 34079125]; ERGIC2 (BioGRID) [PMID 34079125]; FGFR1 (IntAct/BioGRID) [PMID 35384245]; FKBP8 (BioGRID) [PMID 32877691]; FMR1 (IntAct) [PMID 31413325]; GJA1 (BioGRID) [PMID 34079125]; GJD3 (BioGRID) [PMID 34079125]; HEXA (BioGRID) [PMID 26344197]; HEXB (BioGRID) [PMID 26344197]; HLA-DPB1 (BioGRID) [PMID 33961781]; HMOX1 (IntAct/BioGRID) [PMID 28514442]; HMOX2 (BioGRID) [PMID 33961781]; HSD17B11 (BioGRID) [PMID 34079125]; HSD3B7 (BioGRID) [PMID 34079125]; IGF1R (IntAct/BioGRID) [PMID 35384245]; INSR (IntAct/BioGRID) [PMID 35384245]; ITPR3 (BioGRID) [PMID 33961781]; KIF14 (BioGRID) [PMID 31586073].
STIM2 interacts with KRAS (BioGRID) [PMID 30639242, 34079125]; LIPA (BioGRID) [PMID 33961781]; LMAN1 (BioGRID) [PMID 34079125]; LMNB1 (BioGRID) [PMID 34079125]; LNPK (BioGRID) [PMID 34079125]; LRRC59 (BioGRID) [PMID 34079125]; MAPRE3 (BioGRID) [PMID 34079125]; MARCKS (BioGRID) [PMID 34079125]; MSRB3 (IntAct/BioGRID) [PMID 28514442]; NADK2 (BioGRID) [PMID 33961781]; NAGK (BioGRID) [PMID 33961781]; NTRK3 (IntAct/BioGRID) [PMID 35384245]; NUP155 (BioGRID) [PMID 34079125]; OTULINL (BioGRID) [PMID 31056421]; PANX1 (BioGRID) [PMID 34079125]; PARS2 (BioGRID) [PMID 33961781]; PCM1 (BioGRID) [PMID 35384245]; PIGH (BioGRID) [PMID 33961781]; PLGRKT (IntAct) [PMID 29568061]; PRKAA1 (IntAct/BioGRID) [PMID 28514442, 33961781, 36736316]; PRKAA2 (IntAct/BioGRID) [PMID 20562859, 28514442, 33961781, 36736316]; PRKAB1 (IntAct/BioGRID) [PMID 28514442, 33961781]; PRKAB2 (IntAct/BioGRID) [PMID 20562859, 28514442, 33961781]; PRKAG1 (IntAct/BioGRID) [PMID 28514442, 33961781]; PRKAG2 (IntAct/BioGRID) [PMID 28514442, 33961781].
STIM2 interacts with PRKG1 (BioGRID) [PMID 36736316]; PRPF40A (BIND/IntAct/BioGRID/HPRD) [PMID 15231748]; PTPN1 (BioGRID) [PMID 32877691]; PTRH2 (BioGRID) [PMID 29568061]; PXMP2 (BioGRID) [PMID 34079125]; RAB35 (BioGRID) [PMID 34079125]; RAB3B (BioGRID) [PMID 34079125]; RAB7A (BioGRID) [PMID 34432599]; RAB9A (BioGRID) [PMID 34079125]; RAC2 (BioGRID) [PMID 31871319]; RAC3 (BioGRID) [PMID 31871319]; REEP5 (BioGRID) [PMID 34079125]; RET (IntAct/BioGRID) [PMID 35384245]; RHBDD1 (BioGRID) [PMID 31177093]; RHOA (BioGRID) [PMID 31871319]; RHOB (BioGRID) [PMID 34079125]; RHOC (BioGRID) [PMID 31871319]; RHOF (BioGRID) [PMID 31871319]; RHOG (BioGRID) [PMID 31871319]; RMDN3 (BioGRID) [PMID 32877691]; RND2 (BioGRID) [PMID 31871319]; RNF43 (BioGRID) [PMID 34702444]; ROR2 (IntAct/BioGRID) [PMID 35384245]; RPN1 (BioGRID) [PMID 34079125]; RPN2 (BioGRID) [PMID 34079125].
STIM2 interacts with SAR1A (BioGRID) [PMID 35844135]; SAR1B (BioGRID) [PMID 35844135]; SEC61B (BioGRID) [PMID 34079125]; SEC62 (BioGRID) [PMID 32788342, 34079125]; SEC63 (BioGRID) [PMID 33957083]; SFTPC (BioGRID) [PMID 33961781]; SH2D3C (IntAct/BioGRID) [PMID 31980649]; SLC25A46 (BioGRID) [PMID 32877691]; SSR1 (BioGRID) [PMID 34079125]; ST7 (BioGRID) [PMID 29395067]; STIM1 (IntAct/BioGRID/HPRD) [PMID 11463338, 28514442, 33961781, 34079125, 35271311]; STT3B (IntAct) [PMID 35384245]; STX4 (BioGRID) [PMID 34079125]; STX6 (BioGRID) [PMID 34079125]; STX7 (BioGRID) [PMID 34079125]; SUMF1 (IntAct/BioGRID) [PMID 28514442, 33961781]; SYNE3 (BioGRID) [PMID 34079125]; SYVN1 (BioGRID) [PMID 31056421]; TGOLN2 (BioGRID) [PMID 35696571]; TMEM106A (BioGRID) [PMID 33961781]; TMEM17 (IntAct/BioGRID) [PMID 26638075]; TMLHE (IntAct/BioGRID) [PMID 28514442, 33961781]; TMPO (BioGRID) [PMID 34079125]; TMT1A (BioGRID) [PMID 34079125]; TYRO3 (BioGRID) [PMID 35384245].
STIM2 interacts with YWHAB (BioGRID) [PMID 35271311]; YWHAE (BioGRID) [PMID 35271311]; YWHAG (IntAct/BioGRID) [PMID 35271311, 36931259]; YWHAH (IntAct/BioGRID) [PMID 36931259]; YWHAZ (BioGRID) [PMID 35271311]; ZDHHC12 (BioGRID) [PMID 33961781].